Organism: Macaca mulatta
Source: Gene Ontology annotations
Aspect: biological process
Evidence codes: IEA electronic annotation

Genes annotated directly: involved in, IEA (8):
AREG, BTC, EGF, EGFR, ERBB2, EREG, HBEGF, TGFA

GO term: ERBB2-EGFR signaling pathway
The series of molecular signals initiated by binding of a ligand to an epidermal growth factor receptor (EGFR/ERBB1) on the surface of a cell, followed by transmission of the signal by a heterodimeric complex of ERBB2 and EGFR. ERBB2, which does not bind any known ligand, is activated through formation of a heterodimer with another ligand-activated ERBB family member such as EGFR.
Identifier: GO:0038134
Synonyms: EGFR-HER2 signaling pathway; ERBB2-EGFR signalling pathway
Parent terms: is a epidermal growth factor receptor signaling pathway; is a ERBB2 signaling pathway
